Organism: Rattus norvegicus
Source: Alliance of Genome Resources disease annotations
Evidence codes: IEA electronic annotation

Associated genes (41):
- Arl6 (ARF like GTPase 6): implicated via orthology, IEA based on arl-6 (Cel)
- B9d1 (B9 domain containing 1): implicated via orthology, IEA based on mksr-1 (Cel)
- B9d2 (B9 domain containing 2): implicated via orthology, IEA based on mksr-2 (Cel)
- Bbs5 (Bardet-Biedl syndrome 5): implicated via orthology, IEA based on bbs-5 (Cel)
- Cc2d1a (coiled-coil and C2 domain containing 1A): implicated via orthology, IEA based on cc2d1a (Dre)
- Cc2d2a (coiled-coil and C2 domain containing 2A): implicated via orthology, IEA based on mks-6 (Cel)
- Cc2d2b (coiled-coil and C2 domain containing 2B): implicated via orthology, IEA based on mks-6 (Cel)
- Cep290 (centrosomal protein 290): implicated via orthology, IEA based on cep290 (Dre)
- Cox5a (cytochrome c oxidase subunit 5A): implicated via orthology, IEA based on cox5aa (Dre)
- Dnai4 (dynein axonemal intermediate chain 4): implicated via orthology, IEA based on dnai4 (Dre)
- Fuz (fuzzy planar cell polarity protein): implicated via orthology, IEA based on Fuz (Mmu)
- Ift57 (intraflagellar transport 57): implicated via orthology, IEA based on che-13 (Cel)
- Ift80 (intraflagellar transport 80): implicated via orthology, IEA based on ift80 (Dre)
- Invs (inversin): implicated via orthology, IEA based on invs (Dre)
- Kif7 (kinesin family member 7): implicated via orthology, IEA based on Kif7 (Mmu)
- LOC100361008 (Cytochrome c oxidase subunit 5A, mitochondrial-like): implicated via orthology, IEA based on cox5aa (Dre)
- Map4k1 (mitogen activated protein kinase kinase kinase kinase 1): implicated via orthology, IEA based on gck-2 (Cel)
- Map4k2 (mitogen activated protein kinase kinase kinase kinase 2): implicated via orthology, IEA based on gck-2 (Cel)
- Map4k3 (mitogen-activated protein kinase kinase kinase kinase 3): implicated via orthology, IEA based on gck-2 (Cel)
- Map4k5 (mitogen-activated protein kinase kinase kinase kinase 5): implicated via orthology, IEA based on gck-2 (Cel)
- Mkks (MKKS centrosomal shuttling protein): implicated via orthology, IEA based on mkks (Dre)
- Mks1 (MKS transition zone complex subunit 1): implicated via orthology, IEA based on mks-1 (Cel)
- Nherf1 (NHERF family PDZ scaffold protein 1): implicated via orthology, IEA based on nherf1a (Dre)
- Nphp4 (nephrocystin 4): implicated via orthology, IEA based on nphp-4 (Cel)
- Pkd2 (polycystin 2, transient receptor potential cation channel): implicated via orthology, IEA based on pkd2 (Dre)
- Plk4 (polo-like kinase 4): implicated via orthology, IEA based on plk4 (Dre)
- Prkg1 (protein kinase cGMP-dependent 1): implicated via orthology, IEA based on egl-4 (Cel)
- Rab28 (RAB28, member RAS oncogene family): implicated via orthology, IEA based on rab-28 (Cel)
- Rpgr (retinitis pigmentosa GTPase regulator): implicated via orthology, IEA based on RPGR (Hsa)
- Rpgrip1 (RPGR interacting protein 1): implicated via orthology, IEA based on mks-5 (Cel)
- Rpgrip1l (Rpgrip1-like): implicated via orthology, IEA based on mks-5 (Cel)
- Sclt1 (sodium channel and clathrin linker 1): implicated via orthology, IEA based on Sclt1 (Mmu)
- Spry2 (sprouty RTK signaling antagonist 2): implicated via orthology, IEA based on Spry2 (Mmu)
- Tmem67 (transmembrane protein 67): implicated via orthology, IEA based on tmem67 (Dre)
- Togaram1 (TOG array regulator of axonemal microtubules 1): implicated via orthology, IEA based on che-12 (Cel)
- Togaram2 (TOG array regulator of axonemal microtubules 2): implicated via orthology, IEA based on che-12 (Cel)
- Ttc8 (tetratricopeptide repeat domain 8): implicated via orthology, IEA based on bbs-8 (Cel), ttc8 (Dre)
- Tulp3 (TUB like protein 3): implicated via orthology, IEA based on tulp3 (Dre)
- Vangl2 (VANGL planar cell polarity protein 2): implicated via orthology, IEA based on vangl2 (Dre)
- Wdr11 (WD repeat domain 11): implicated via orthology, IEA based on Wdr11 (Mmu)
- Wdr19 (WD repeat domain 19): implicated via orthology, IEA based on Wdr19 (Mmu)

Further genes annotated to more specific terms (121):
4933427D14Rikl, Ahi1, Alms1, Angpt2, Ap1b1, Arl13b, Arl3, Armc9, Bbip1, Bbs1, Bbs10, Bbs12, Bbs2, Bbs4, Bbs7, Bbs9, Brwd1, Cby1, Ccdc28b, Ccdc39, Ccdc40, Ccno, Cct5, Cenpf, Cep104,
Cep120, Cep131, Cep41, Cep55, Cfap221, Cfap298, Cfap300, Cfap418, Cfap54, Cfap74, Ciroz, Clxn, Cplane1, Cspp1, Daw1, Dnaaf1, Dnaaf11, Dnaaf19, Dnaaf2, Dnaaf3, Dnaaf4, Dnaaf5, Dnaaf6, Dnah1, Dnah11,
Dnah5, Dnah7, Dnah9, Dnai1, Dnai2, Dnajb13, Dnal1, Dpcd, Drc1, Drc2, Drc4, Fam149b1, Foxj1, Gas2l2, Hydin, Ift172, Ift27, Ift74, Inpp5e, Katnip, Kiaa0586, Kif14, Lrrc56, Lztfl1, Mbl2,
Mcidas, Nek10, Nme5, Nme8, Nphp1, Nphp3, Odad1, Odad2, Odad3, Odad4, Ofd1, Pcsk5, Pde6d, Pibf1, Rsph1, Rsph3, Rsph4a, Rsph9, Scaper, Sdccag8, Slit2, Spag1, Spef2, Stk36, Sufu,
Tbc1d32, Tctn1, Tctn2, Tctn3, Tmem107, Tmem138, Tmem216, Tmem218, Tmem231, Tmem237, Tp73, Trim32, Ttc12, Ttc21b, Ttll1, Tubb4b, Txndc15, Wdpcp, Zfp423, Zic1, Zmynd10

Disease: ciliopathy
A syndrome associated with mutations encoding defective proteins, which result in either abnormal function formation or function of cilia.
Identifier: DOID:0060340
Synonyms: ciliopathies
Parent terms: is a monogenic disease; is a syndrome; is a Multiple Abnormalities
Child terms with annotated genes: Alstrom syndrome (1); Joubert syndrome (40); Meckel syndrome (17); Caroli disease (2); Alsahan-Harris syndrome (1); Bardet-Biedl syndrome (29); Ciliary Motility Disorders (66)
